# Hypokalemic periodic paralysis

Organism: Homo sapiens
Source: DisGeNET, curated associations
Class: Disease or Syndrome

Associated genes (4):
- SCN4A (sodium voltage-gated channel alpha subunit 4): score 0.90; CTD, GENOMICS_ENGLAND; 2 papers
- CACNA1S (calcium voltage-gated channel subunit alpha1 S): score 0.70; CTD; 2 papers
- ATP1A2 (ATPase Na+/K+ transporting subunit alpha 2): score 0.31; GENOMICS_ENGLAND; 1 papers
- KCNE3 (potassium voltage-gated channel subfamily E regulatory subunit 3): score 0.31; ORPHANET; 2 papers

UMLS: C0238358
